# protein serine/threonine kinase activity

Organism: Rattus norvegicus
Source: Gene Ontology annotations
Aspect: molecular function
Evidence codes: IBA biological aspect of ancestor; IDA direct assay; IEA electronic annotation; IMP mutant phenotype; ISO sequence orthology; ISS sequence or structural similarity; NAS non-traceable author statement; TAS traceable author statement

Catalysis of the reactions: ATP + protein serine = ADP + protein serine phosphate, and ATP + protein threonine = ADP + protein threonine phosphate.

Genes annotated directly (89):
- Cdk16 (cyclin-dependent kinase 16): enables, IDA PMID:16461345; ISO
- Braf (B-Raf proto-oncogene, serine/threonine kinase): enables, IDA PMID:15150271; IEA; ISO
- Prkcq (protein kinase C, theta): enables, IDA PMID:12697665; IEA; IBA
- Cilk1 (ciliogenesis associated kinase 1): enables, IDA PMID:8570168; IEA; IBA; ISO
- Cdc42bpb (CDC42 binding protein kinase beta): enables, IDA PMID:9418861; IEA; ISS; IBA
- Stk17b (serine/threonine kinase 17b): enables, IDA PMID:11481038; TAS PMID:11481038; IEA; ISS; 2 more
- Stk39 (serine threonine kinase 39): enables, IDA PMID:10980603; IDA (has input Slc12a5; part of negative regulation of potassium ion import across plasma membrane) PMID:22544747; IEA; IBA; 1 more
- Gsk3b (glycogen synthase kinase 3 beta): enables, IDA PMID:11035810; IDA PMID:16879317; IDA PMID:17329210; IDA PMID:2164470; 3 more
- Pak3 (p21 (RAC1) activated kinase 3): enables, IDA PMID:12237306; IDA PMID:9823899; IEA; IBA; 1 more
- Eif2ak3 (eukaryotic translation initiation factor 2 alpha kinase 3): enables, IDA PMID:11781318; IEA; ISO
- Map3k11 (mitogen-activated protein kinase kinase kinase 11): enables, IDA PMID:17161586; IEA; ISO
- Taok1 (TAO kinase 1): enables, IDA PMID:14517247; IMP PMID:9786855; IEA; IBA
- Brsk2 (BR serine/threonine kinase 2): enables, IMP (occurs in distal axon; occurs in hippocampal neuron) PMID:25788287; IEA; ISO; ISS PMID:15150265
- Pak1 (p21 (RAC1) activated kinase 1): enables, IDA PMID:12237306; IEA; IBA; ISO
- Mapk12 (mitogen-activated protein kinase 12): enables, IDA PMID:10438538; IBA; IEA; ISO
- Sgk1 (serum/glucocorticoid regulated kinase 1): enables, TAS PMID:11250940; IDA PMID:16982696; IEA; IBA
- Chek2 (checkpoint kinase 2): enables, IDA PMID:10435585; IEA; ISO
- Mark1 (microtubule affinity regulating kinase 1): enables, IDA PMID:14741102; IDA PMID:9108484; IEA; IBA; 1 more
- Csnk1a1 (casein kinase 1, alpha 1): enables, IDA (has input Ctnnb1; part of negative regulation of canonical Wnt signaling pathway) PMID:11955436; IDA PMID:8973207; TAS; IEA; 2 more
- Mtor (mechanistic target of rapamycin kinase): contributes to, ISO | enables, IMP PMID:15388509; IMP PMID:17110594; IDA PMID:17142137; IMP PMID:17142137; 3 more
- Rock1 (Rho-associated coiled-coil containing protein kinase 1): enables, NAS PMID:8816443; IEA; ISS; ISO
- Dapk3 (death-associated protein kinase 3): enables, IDA PMID:10602480; IEA; IBA; ISO
- Cdk1 (cyclin-dependent kinase 1): enables, ISS (has input UniProtKB:Q9H1E3); IEA; ISO
- Tesk2 (testis associated actin remodelling kinase 2): enables, IDA PMID:11418599; IBA
- Cdkl5 (cyclin-dependent kinase-like 5): enables, IEA; ISS
- Akt3 (AKT serine/threonine kinase 3): enables, IDA PMID:7488143; IDA PMID:9887206; IEA; IBA; 1 more
- Prkd1 (protein kinase D1): enables, IDA PMID:12057008; IEA; IBA; ISO
- Bckdk (branched chain ketoacid dehydrogenase kinase): enables, IDA PMID:1377677; IEA
- Nuak2 (NUAK family kinase 2): enables, IDA PMID:11284715; IEA; IBA; ISO
- Plk4 (polo-like kinase 4): enables, ISS; IEA; ISO
- Limk2 (LIM domain kinase 2): enables, IDA PMID:7651734; TAS PMID:9149099; IEA; IBA; 1 more
- Fam20c (FAM20C, golgi associated secretory pathway kinase): enables, IDA PMID:20067794; ISO
- Mapk6 (mitogen-activated protein kinase 6): enables, IBA; IEA
- Pim3 (Pim-3 proto-oncogene, serine/threonine kinase): enables, IDA PMID:9632723; IEA; IBA; ISO
- Csnk1g2 (casein kinase 1, gamma 2): enables, IDA PMID:7759525; IEA; IBA; ISO
- Tesk1 (testis associated actin remodelling kinase 1): enables, IMP PMID:8537404; IBA
- Prkcz (protein kinase C, zeta): enables, IDA PMID:12130632; IEA; IBA; ISO
- Mos (MOS proto-oncogene, serine/threonine kinase): enables, IDA PMID:11846449; IEA
- Pdk1 (pyruvate dehydrogenase kinase 1): enables, IDA PMID:11486000
- Pkn2 (protein kinase N2): enables, IDA PMID:8051089; IEA; ISS; IBA; 1 more
- Wnk4 (WNK lysine deficient protein kinase 4): enables, IDA PMID:16083423; IEA; ISS; IBA; 1 more
- Csnk1d (casein kinase 1, delta): enables, IDA PMID:15961172; IDA PMID:8454611; IEA; IBA; 1 more
- Pdk2 (pyruvate dehydrogenase kinase 2): enables, IDA PMID:11486000
- Snrk (SNF related kinase): enables, IDA PMID:8654423; IEA; IBA; ISO
- Rictor (RPTOR independent companion of MTOR, complex 2): contributes to, IEA; ISO
- Mast1 (microtubule associated serine/threonine kinase 1): enables, IEA; ISS; IBA
- Mknk1 (MAPK interacting serine/threonine kinase 1): enables, IMP PMID:16955078; IMP PMID:17510413; IEA; ISO
- Prkacb (protein kinase cAMP-activated catalytic subunit beta): enables, TAS; IEA
- Wnk1 (WNK lysine deficient protein kinase 1): enables, IDA PMID:10828064; IDA PMID:15081430; IDA (has input Syt2) PMID:15350218; IDA (has input UniProtKB:A0A8I5ZNK2; has input Stk39; part of negative regulation of potassium ion import across plasma membrane) PMID:22544747; 5 more
- Csnk1g1 (casein kinase 1, gamma 1): enables, IDA PMID:7759525; IEA; IBA; ISO
- Mapk1 (mitogen activated protein kinase 1): enables, IDA PMID:7768935; IBA; ISO
- Oxsr1 (oxidative stress responsive kinase 1): enables, IDA (has input Slc12a5; part of negative regulation of potassium ion import across plasma membrane) PMID:22544747; IEA; IBA; ISO
- Cdc42bpa (CDC42 binding protein kinase alpha): enables, IDA PMID:9418861; IEA; IBA; ISO
- Rps6ka1 (ribosomal protein S6 kinase A1): enables, TAS; IEA; ISS; ISO
- Camk1 (calcium/calmodulin-dependent protein kinase I): enables, ISS; ISO
- Acvr1c (activin A receptor type 1C): enables, IDA PMID:12065756
- Cdk5 (cyclin-dependent kinase 5): enables, IDA PMID:15994305; IDA PMID:8662984; IEA; ISO
- Prkaa1 (protein kinase AMP-activated catalytic subunit alpha 1): enables, IDA PMID:8955377; IEA; IBA; ISO
- Aurkb (aurora kinase B): enables, ISS; ISO
- Csnk1e (casein kinase 1, epsilon): enables, IDA PMID:10899319; IEA; ISO
- Nek7 (NIMA-related kinase 7): enables, IDA PMID:11516946; IBA; ISO
- Mark3 (microtubule affinity regulating kinase 3): enables, IEA; ISS; ISO; ISS (has input Cdc25c) PMID:9543386
- Mapk11 (mitogen-activated protein kinase 11): enables, IBA; IEA; ISO
- Sik1 (salt-inducible kinase 1): enables, IMP PMID:12530631; IDA PMID:17939993; IEA; IBA; 1 more
- Brsk1 (BR serine/threonine kinase 1): enables, IDA PMID:16630837; IMP (occurs in distal axon; occurs in hippocampal neuron) PMID:25788287; IEA; ISO
- Gsk3a (glycogen synthase kinase 3 alpha): enables, IDA PMID:11035810; IDA PMID:2164470; IEA; IBA; 1 more
- Grk3 (G protein-coupled receptor kinase 3): enables, TAS PMID:1403099; IEA
- Uhmk1 (U2AF homology motif kinase 1): enables, IDA PMID:9287318; IEA; IBA; ISO
- Akt2 (AKT serine/threonine kinase 2): enables, IDA PMID:16445997; IDA PMID:9880520; IDA PMID:9887206; IEA; 2 more
- Nme2 (NME/NM23 nucleoside diphosphate kinase 2): enables, IDA PMID:9000516
- Cdk9 (cyclin-dependent kinase 9): enables, ISS; ISO
- Mapkap1 (MAPK associated protein 1): contributes to, ISO
- Csnk1g3 (casein kinase 1, gamma 3): enables, IDA PMID:7759525; IEA; IBA; ISO
- Nek6 (NIMA-related kinase 6): enables, IDA PMID:11516946; ISS; ISO
- Akt1 (AKT serine/threonine kinase 1): enables, IDA PMID:10454575; TAS PMID:12084817; IDA PMID:12089343; IDA (occurs in myotube; part of protein serine/threonine kinase inhibitor activity; part of insulin receptor signaling pathway) PMID:8524413; 7 more
- Plk2 (polo-like kinase 2): enables, IDA PMID:18498738; IDA PMID:21382555; IBA; IEA; 1 more
- Aurka (aurora kinase A): enables, IDA PMID:12124350; IEA; ISO
- Tgfbr1 (transforming growth factor, beta receptor 1): enables, IMP PMID:8272871; ISO
- Prkaa2 (protein kinase AMP-activated catalytic subunit alpha 2): enables, IDA PMID:8955377; IEA; IBA; ISO
- Mlst8 (MTOR associated protein MLST8): contributes to, ISO
- Aak1 (AP2 associated kinase 1): enables, IDA PMID:11877461; IEA; IBA
- Prkaca (protein kinase cAMP-activated catalytic subunit alpha): enables, TAS; IEA; ISO
- Dyrk1a (dual specificity tyrosine phosphorylation regulated kinase 1A): enables, IDA (has input UniProtKB:P19332; occurs in cerebral cortex neuron) PMID:25556849; IDA PMID:8631952; IBA; ISO
- Sbk1 (SH3 domain binding kinase 1): enables, IDA PMID:11322885; IEA; IBA
- Camk2a (calcium/calmodulin-dependent protein kinase II alpha): enables, ISS; ISS (has input MGI:MGI:1347359); ISO
- Stk11 (serine/threonine kinase 11): enables, IMP PMID:14511394; IEA; ISS; IBA; 1 more
- Mark2 (microtubule affinity regulating kinase 2): enables, IDA (has input Map2; negatively regulates microtubule cytoskeleton organization; has input Map4; negatively regulates microtubule cytoskeleton organization) PMID:10542369; IDA PMID:14741102; IMP (has input UniProtKB:P19332) PMID:24251416; IMP PMID:9108484; 2 more
- Strada (STE20 related adaptor alpha): contributes to, IMP PMID:14511394
- Rptor (regulatory associated protein of MTOR, complex 1): contributes to, IEA; ISO

Genes annotated directly: enables, IEA (162):
4930488N24Rikl, 4932415M13Rikl, AABR07006724.1, Aatk, Afdnl1, Alpk2, Alpk3, Ankk1, Aurkc, Bcr, Camk1d, Cdk13, Cdk14, Cdk6, Cdk8, Cdkl4, Ciita, Dcaf1, Dyrk4, Eef2k, Eif2ak1, ENSRNOG00000062879, ENSRNOG00000063421, Grk1, Grk6,
Kalrn, Ksr1, Lmtk3, LOC100910657, LOC102551311, LOC120093081, LOC120093090, LOC120100105, LOC134478818, LOC134478836, LOC134479633, LOC134479830, LOC134479831, LOC134479832, LOC134480323, LOC134482751, LOC134482773, LOC134482784, LOC134482790, LOC134482794, LOC134482834, LOC134482835, LOC134482841, LOC134482856, LOC134484870,
LOC134484872, LOC134484873, LOC134484876, LOC134484877, LOC134484878, LOC134484879, LOC134484880, LOC134484999, LOC134485001, LOC134485003, LOC134485004, LOC134485006, LOC134485012, LOC134485015, LOC134485018, LOC134485019, LOC134485026, LOC134485033, LOC134485034, LOC134485035, LOC134485044, LOC134485047, LOC134485048, LOC134485056, LOC134485061,
LOC134485063, LOC134485064, LOC134485065, LOC134485067, LOC134485068, LOC134485069, LOC134485070, LOC134485071, LOC134485075, LOC134485076, LOC134485077, LOC134485079, LOC134485080, LOC134485081, LOC134485082, LOC134485084, LOC134485087, LOC134485089, LOC134485090, LOC134485091, LOC134485092, LOC134486345, Lrrk1, Map2k3, Map2k4,
Map2k6, Map3k15, Map3k19, Map3k21, Map3k4, Map3k5, Map3k6, Mast3, Mast4, Mylk, Mylk4, Nek1, Nek10, Nek2, Nek3, Nek5, Nme1, Nme7, Nrk, Obscn, Pak6, Pdik1l, Pgk1l1, Phkg1, Pik3ca,
Pik3cb, Pkm, Pkml1, Pkn3, Prkg2, Prkx, RGD1565323, Riok2, Rps6ka6, Rps6kl1, Rskr, Sbk2, Smok2a, Smok2al2, Smok2bl, Smok3al1, Smok4al, Smokl2, Smokl4, Smokl7, Smokl8, Smokl9, Smokwl2, Smokwl6, Smokyl-ps1,
Speg, Stk26, Stk35, Stk40, Tgfbr2, Tnk1, Tnk2, Tnni3k, Trio, Uhmk1l1, Wee2, Wnk2

Genes annotated directly: enables, IEA; ISO (80):
Riok3, Rps6ka2, Map4k4, Mapkapk5, Map3k7, Ttbk2, Haspin, Ttn, Stk38, Eif2ak4, Hipk2, Dipk1c, Atm, Rps6ka5, Mast2, Sik3, Top1, Pgk1, Stk36, Ttk, Vrk2, Map2k1, Bub1, Lmtk2, Map4k1,
Pck2, Grk4, Acvr2a, Map3k9, Clk2, Map4k2, Chuk, Prkg1, Ripk2, Cask, Map4k5, Grk2, Eif2ak2, Cpne3, Taf1, Cdk19, Pkmyt1, Srpk2, Cit, Pbk, Cdk15, Brd2, Camk2g, Cdk11bl1, Stk4,
Tlk1, Ripk1, Map3k10, Tssk2, Abl1, Rps6ka3, Bub1b, Irak4, Pask, Lrrk2, Fastk, Nek4, Nek11, Tlk2, Ksr2, Map3k14, Bmpr1b, Bmpr1a, Mark4, Ripk4, Stk38l, Pikfyve, Trpm6, Mapkapk2, Irak3,
Rock2, Alpk1, Raf1, Araf, Mknk2

Genes annotated directly: enables, IEA; IBA; ISO (60):
- Atr (ATR checkpoint kinase)
- Cdc42bpg (CDC42 binding protein kinase gamma)
- Cdk11b (cyclin-dependent kinase 11B)
- Clk1 (CDC-like kinase 1)
- Clk4 (CDC-like kinase 4)
- Csnk2a2 (casein kinase 2 alpha 2)
- Dmpk (DM1 protein kinase)
- Dyrk2 (dual specificity tyrosine phosphorylation regulated kinase 2)
- Ern1 (endoplasmic reticulum to nucleus signaling 1)
- Ern2 (endoplasmic reticulum to nucleus signaling 2)
- Hipk3 (homeodomain interacting protein kinase 3)
- Ikbkb (inhibitor of nuclear factor kappa B kinase subunit beta)
- Lats1 (large tumor suppressor kinase 1)
- Lats2 (large tumor suppressor kinase 2)
- Map3k13 (mitogen-activated protein kinase kinase kinase 13)
- Mastl (microtubule associated serine/threonine kinase-like)
- Melk (maternal embryonic leucine zipper kinase)
- Mok (MOK protein kinase)
- Myo3a (myosin IIIA)
- Myo3b (myosin IIIB)
- Nek9 (NIMA-related kinase 9)
- Nim1k (NIM1 serine/threonine protein kinase)
- Nuak1 (NUAK family kinase 1)
- Pak4 (p21 (RAC1) activated kinase 4)
- Pak5 (p21 (RAC1) activated kinase 5)
- Pdpk1 (3-phosphoinositide dependent protein kinase-1)
- Pim2 (Pim-2 proto-oncogene, serine/threonine kinase)
- Pink1 (PTEN induced kinase 1)
- Prkca (protein kinase C, alpha)
- Prkcb (protein kinase C, beta)
- Prkcd (protein kinase C, delta)
- Prkce (protein kinase C, epsilon)
- Prkci (protein kinase C, iota)
- Prkd2 (protein kinase D2)
- Prkdc (protein kinase, DNA-activated, catalytic subunit)
- Pskh1 (protein serine kinase H1)
- Rps6ka4 (ribosomal protein S6 kinase A4)
- Rps6kb1 (ribosomal protein S6 kinase B1)
- Rps6kb2 (ribosomal protein S6 kinase B2)
- Sgk2 (serum/glucocorticoid regulated kinase 2)
- Sgk3 (serum/glucocorticoid regulated kinase family, member 3)
- Sik2 (salt-inducible kinase 2)
- Smg1 (SMG1, nonsense mediated mRNA decay associated PI3K related kinase)
- Srpk1 (SRSF protein kinase 1)
- Srpk3 (SRSF protein kinase 3)
- Stk16 (serine/threonine kinase 16)
- Stk25 (serine/threonine kinase 25)
- Stk33 (serine/threonine kinase 33)
- Taok3 (TAO kinase 3)
- Tbk1 (TANK-binding kinase 1)
- Tnik (TRAF2 and NCK interacting kinase)
- Tp53rka (Tp53 tumor protein p53 regulating kinase A)
- Tssk1b (testis-specific serine kinase 1B)
- Tssk3 (testis-specific serine kinase 3)
- Tssk6 (testis-specific serine kinase 6)
- Ttbk1 (tau tubulin kinase 1)
- Ulk1 (unc-51 like autophagy activating kinase 1)
- Ulk2 (unc-51 like autophagy activating kinase 2)
- Vrk1 (VRK serine/threonine kinase 1)
- Wnk3 (WNK lysine deficient protein kinase 3)

Genes annotated directly: enables, IEA; IBA (37):
- Bmp2k (BMP-2 inducible kinase)
- Cdc7 (cell division cycle 7)
- Dapk1 (death associated protein kinase 1)
- Dapk2 (death-associated protein kinase 2)
- Dclk1 (doublecortin-like kinase 1)
- Dclk2 (doublecortin-like kinase 2)
- Dclk3 (doublecortin-like kinase 3)
- Dyrk1b (dual specificity tyrosine phosphorylation regulated kinase 1B)
- Hipk1 (homeodomain interacting protein kinase 1)
- Hipk4 (homeodomain interacting protein kinase 4)
- Hunk (hormonally upregulated Neu-associated kinase)
- LOC100911229 (sperm motility kinase-like)
- LOC120093063 (sperm motility kinase-like)
- LOC134479845 (putative sperm motility kinase W)
- LOC134485014 (sperm motility kinase Y-like)
- LOC134485024 (sperm motility kinase Y-like)
- LOC134485045 (sperm motility kinase Y-like)
- Mak (male germ cell-associated kinase)
- Nek8 (NIMA-related kinase 8)
- Pik3r4 (phosphoinositide-3-kinase, regulatory subunit 4)
- Prkcg (protein kinase C, gamma)
- Prkch (protein kinase C, eta)
- Prkd3 (protein kinase D3)
- Riok1 (RIO kinase 1)
- Sbk3 (SH3 domain binding kinase family, member 3)
- Smok (sperm motility kinase)
- Smok2al1 (sperm motility kinase 2A like 1)
- Smokl1 (sperm motility kinase like 1)
- Smokl5 (sperm motility kinase like 5)
- Smokwl3 (sperm motility kinase W like 3)
- Smokwl5 (sperm motility kinase W like 5)
- Stk32a (serine/threonine kinase 32A)
- Stk32b (serine/threonine kinase 32B)
- Stk32c (serine/threonine kinase 32C)
- Tp53rkb (tumor protein p53 regulating kinase B)
- Tssk5 (testis-specific serine kinase 5)
- Zfp160l (zinc finger protein 160 like)

Genes annotated directly: enables, ISS; IBA; ISO (4):
Cdk10, Clk3, Dyrk3, Map3k12

Genes annotated directly: enables, IEA; ISS; ISO (8):
Map3k20, Chek1, Map4k3, Grk5, Gak, Trpm7, Ripk3, Mapkapk3

Genes annotated directly: enables, IBA (12):
- Fjx1 (four-jointed box kinase 1)
- Map3k2 (mitogen activated protein kinase kinase kinase 2)
- ENSRNOG00000067941
- Cdkl3 (cyclin-dependent kinase-like 3)
- Nrbp2 (nuclear receptor binding protein 2)
- Mapk15 (mitogen-activated protein kinase 15)
- Cdkl2 (cyclin dependent kinase like 2)
- Cdkl1 (cyclin dependent kinase like 1)
- Cdk20 (cyclin-dependent kinase 20)
- Camkk2 (calcium/calmodulin-dependent protein kinase kinase 2)
- Mapk4 (mitogen-activated protein kinase 4)
- Vrk3 (VRK serine/threonine kinase 3)

Genes annotated directly: enables, IEA; ISS; IBA; ISO (16):
- Csnk2a1 (casein kinase 2 alpha 1)
- Limk1 (LIM domain kinase 1)
- Mink1 (misshapen-like kinase 1)
- Nlk (nemo like kinase)
- Pak2 (p21 (RAC1) activated kinase 2)
- Pim1 (Pim-1 proto-oncogene, serine/threonine kinase)
- Pkn1 (protein kinase N1)
- Plk1 (polo-like kinase 1)
- Plk3 (polo-like kinase 3)
- Prpf4b (pre-mRNA processing factor 4B)
- Slk (STE20-like kinase)
- Stk10 (serine/threonine kinase 10)
- Stk24 (serine/threonine kinase 24)
- Stk3 (serine/threonine kinase 3)
- Taok2 (TAO kinase 2)
- Ulk3 (unc-51 like kinase 3)

Genes annotated directly: enables, ISO (17):
Acvr1, Acvr1b, Acvr2b, Acvrl1, Blvra, Bmpr2, Camk2b, Camk2d, Cdk2, Cdk7, Csnk2b, Ikbke, Irak1, Mapk8, Mapk9, Pdk3, Syk

Genes annotated directly: enables, IBA; ISO (7):
Htatip2 Map3k1 Mapk13 Mapk14 Mapk3 Mapk7 Tssk4

Shown not to apply (7):
- Aurkb : enables, ISO
- Fam20a (FAM20A, golgi associated secretory pathway pseudokinase): enables, ISO
- Ilk (integrin-linked kinase): enables, ISS; ISO
- Irak1 : enables, ISO
- Mlkl (mixed lineage kinase domain like pseudokinase): enables, IBA
- Ulk4 (unc-51 like kinase 4): enables, ISO
- Whr1 (winged helix repair factor 1): enables, IBA; ISO

Further genes annotated to more specific terms (39):
- Amhr2 (anti-Mullerian hormone receptor type 2)
- Brd4 (bromodomain containing 4)
- Camk1g (calcium/calmodulin-dependent protein kinase IG)
- Camk4 (calcium/calmodulin-dependent protein kinase IV)
- Camkk1 (calcium/calmodulin-dependent protein kinase kinase 1)
- Camkv (CaM kinase-like vesicle-associated)
- Ccnd3 (cyclin D3)
- Ccnk (cyclin K)
- Cdk12 (cyclin-dependent kinase 12)
- Cdk17 (cyclin-dependent kinase 17)
- Cdk18 (cyclin-dependent kinase 18)
- Cdk4 (cyclin-dependent kinase 4)
- Dgkq (diacylglycerol kinase, theta)
- Eng (endoglin)
- Hjv (hemojuvelin BMP co-receptor)
- Itpka (inositol-trisphosphate 3-kinase A)
- Ly6g6e (lymphocyte antigen 6 family member G6E)
- Maged1 (MAGE family member D1)
- Map2k5 (mitogen activated protein kinase kinase 5)
- Map2k7 (mitogen activated protein kinase kinase 7)
- Map3k3 (mitogen activated protein kinase kinase kinase 3)
- Map3k8 (mitogen-activated protein kinase kinase kinase 8)
- Mapk10 (mitogen activated protein kinase 10)
- Mylk2 (myosin light chain kinase 2)
- Mylk3 (myosin light chain kinase 3)
- Ntrk1 (neurotrophic receptor tyrosine kinase 1)
- Ntrk2 (neurotrophic receptor tyrosine kinase 2)
- Ntrk3 (neurotrophic receptor tyrosine kinase 3)
- Pdk4 (pyruvate dehydrogenase kinase 4)
- Phkg2 (phosphorylase kinase catalytic subunit gamma 2)
- Pnck (pregnancy up-regulated nonubiquitous CaM kinase)
- Prkab2 (protein kinase AMP-activated non-catalytic subunit beta 2)
- Prkag1 (protein kinase AMP-activated non-catalytic subunit gamma 1)
- Prkag2 (protein kinase AMP-activated non-catalytic subunit gamma 2)
- Prkag3 (protein kinase AMP-activated non-catalytic subunit gamma 3)
- Ptk2b (protein tyrosine kinase 2 beta)
- Sostdc1 (sclerostin domain containing 1)
- Tgfbr3 (transforming growth factor beta receptor 3)
- Tgfbr3l (transforming growth factor beta receptor 3 like)

Identifier: GO:0004674
Parent terms: is a protein kinase activity
Child terms with annotated genes: transmembrane receptor protein serine/threonine kinase activity (21); 3-phosphoinositide-dependent protein kinase activity (1); DNA-dependent protein kinase activity (2); AMP-activated protein kinase activity (6); calcium/calmodulin-dependent protein kinase activity (26); myosin light chain kinase activity (5); cyclic nucleotide-dependent protein kinase activity (6); cyclin-dependent protein serine/threonine kinase activity (29); eukaryotic translation initiation factor 2alpha kinase activity (4); diacylglycerol-dependent serine/threonine kinase activity (16); G protein-coupled receptor kinase activity (6); MAP kinase activity (19); MAP kinase kinase kinase activity (26); ribosomal protein S6 kinase activity (5); pyruvate dehydrogenase (acetyl-transferring) kinase activity (5); MAP kinase kinase kinase kinase activity (6); RNA polymerase II CTD heptapeptide repeat kinase activity (12); IkappaB kinase activity (3); calcium-dependent protein serine/threonine kinase activity (12); GTP-dependent protein kinase activity (2); histone H3S10 kinase activity (4); histone H3T11 kinase activity (3); histone H3T6 kinase activity (2); histone H2AXS139 kinase activity (3); histone H3S28 kinase activity (3); histone H2AS1 kinase activity (1); [hydroxymethylglutaryl-CoA reductase (NADPH)] kinase activity (2); [3-methyl-2-oxobutanoate dehydrogenase (acetyl-transferring)] kinase activity (1); tau-protein kinase activity (18); histone H3T3 kinase activity (2); Rho-dependent protein serine/threonine kinase activity (2); histone H1-4S187 kinase activity (1); histone H1-4S27 kinase activity (1); histone H1-4S35 kinase activity (1); histone H2BS36 kinase activity (2); histone H3T45 kinase activity (1); histone H2AT120 kinase activity (1)
